Phenotype: abnormal digastric posterior belly morphology
Species: Mus musculus
Database: Mouse Genome Informatics, Mammalian Phenotype annotations of single-gene genotypes
Description: any structural anomaly of the longer, posterior belly of the digastric muscle arising from the mastoid notch which is on the inferior surface of the skull, medial to the mastoid process of the temporal bone; the posterior belly is supplied by the digastric branch of facial nerve
Identifier: MP:0030146
Synonyms: abnormal caudal digastricus morphology; abnormal digastric muscle posterior belly morphology
Parent terms: is a abnormal digastric muscle morphology

Genes whose perturbation gives this phenotype (1):
- Hoxb1 (homeobox B1): Hoxb1<tm1Mrc>/Hoxb1<tm1Mrc> PMID:8898234; Hoxb1<tm2Mrc>/Hoxb1<tm2Mrc> PMID:8898234
